Disease: amyotrophic lateral sclerosis type 11
Species: Drosophila melanogaster
Database: Alliance of Genome Resources disease annotations
Description: An amyotrophic lateral sclerosis that has material basis in mutation in the FIG4 gene on chromosome 6.
Identifier: DOID:0060202
Synonyms: ALS11; amyotrophic lateral sclerosis 11
Parent terms: is a amyotrophic lateral sclerosis
Evidence codes: IEA electronic annotation

Associated genes (1):
- FIG4 (FIG4 phosphoinositide 5-phosphatase): implicated via orthology, IEA based on FIG4 (Hsa), FIG4 (Sce) | implicated, CEA (FIG4<Δ1>) PMID:26662798
